regulation of cartilage development
Bos taurus, Gene Ontology annotations

Any process that modulates the rate, frequency, or extent of cartilage development, the process whose specific outcome is the progression of the cartilage over time, from its formation to the mature structure. Cartilage is a connective tissue dominated by extracellular matrix containing collagen type II and large amounts of proteoglycan, particularly chondroitin sulfate.

Identifier: GO:0061035
Parent terms: is a regulation of multicellular organismal development
Regulates: regulates cartilage development
Child terms with annotated genes: regulation of chondrocyte differentiation (20); positive regulation of cartilage development (11); negative regulation of cartilage development (9)
Aspect: biological process
Evidence codes: ISS sequence or structural similarity

Genes annotated directly (1):
- SCX (scleraxis bHLH transcription factor): involved in, ISS

Further genes annotated to more specific terms (22):
SCIN ADAMTS12 SIX2 CCN4 GREM1 BMP10 NKX3-2 SMAD3 EFEMP1 HOXA11 PTHLH CHADL GDF6 GDF5 PKDCC RFLNB SNAI2 LOXL2 GDF2 RFLNA SMAD7 SOX9
